Organism: Homo sapiens
Source: Enrichr library Rare Diseases AutoRIF Gene Lists
Set type: genes associated with a disease
Resource: https://amp.pharm.mssm.edu/geneshot/

Genes (82):
C6, C7, NEFL, ENAM, BAX, FOXP3, RELA, HOXB13, TSC1, GAL, REN, GARS1, SOX6, MCC, NUCLEOLIN, BRAF, TNF, STAT3, TRPS1, ANXA1, GRM5, MKI67, AQP4, C2, PTEN,
GFAP, MYT1, YAP1, MAP2, CASP9, TSC2, NES, TP53, C3, OLIG2, IGFBP2, BCL2L1, DCX, TEP1, IDH1, VIP, BCR, EPHA2, EPM2A, TF, CASP3, FAS, PROM1, SGCA, NSF,
NF2, JAK2, POMP, ANG, EGFR, GAN, IKBKB, ICAM1, DONSON, PAX6, TOP2A, MTOR, AQP1, MDM4, NFKBIA, CD99, PKMYT1, MGMT, WNT5A, SOX2, VIM, CD44, CCND1, PCNA, PRKN,
ZFTA, GSC, ATRX, MIB1, MDM2, TLE5, PML

Set: Subependymoma
